thioredoxin-disulfide reductase (NADPH) activity
Mus musculus, Gene Ontology annotations

Catalysis of the reaction: thioredoxin-dithiol + NADP+ = thioredoxin-disulfide + H+ + NADPH.

Identifier: GO:0004791
Synonyms: NADPH:oxidized thioredoxin oxidoreductase activity; thioredoxin reductase (NADPH) activity; thioredoxin-disulfide reductase (NADP) activity
Parent terms: is a antioxidant activity; is a protein-disulfide reductase [NAD(P)H] activity
Aspect: molecular function
Evidence codes: IBA biological aspect of ancestor; IDA direct assay; IEA electronic annotation; ISO sequence orthology; ISS sequence or structural similarity

Genes annotated directly (6):
- Nxn (nucleoredoxin): enables, IDA PMID:9119370; IEA; IBA
- Selenot (selenoprotein T): enables, IEA; ISS; IBA; ISO
- Txndc2 (thioredoxin domain containing 2 (spermatozoa)): enables, ISO
- Txnrd1 (thioredoxin reductase 1): enables, IDA PMID:11259642; IEA; ISS; IBA; 1 more
- Txnrd2 (thioredoxin reductase 2): enables, IEA; ISS; IBA; ISO
- Txnrd3 (thioredoxin reductase 3): enables, IDA PMID:11259642; IEA; IBA
